Organism: Homo sapiens
Source: miEAA, GO Annotations indirect mature

microRNAs (64):
hsa-miR-106a-5p, hsa-miR-106b-5p, hsa-miR-1224-3p, hsa-miR-124-3p, hsa-miR-1260a, hsa-miR-1260b, hsa-miR-1292-3p, hsa-miR-130b-3p, hsa-miR-17-5p, hsa-miR-20a-5p, hsa-miR-20b-5p, hsa-miR-210-3p, hsa-miR-218-5p, hsa-miR-219b-5p, hsa-miR-26b-5p, hsa-miR-302a-3p, hsa-miR-302b-3p, hsa-miR-302c-3p, hsa-miR-302d-3p, hsa-miR-302e, hsa-miR-3120-5p, hsa-miR-3145-5p, hsa-miR-3179, hsa-miR-331-3p, hsa-miR-3650,
hsa-miR-3714, hsa-miR-372-3p, hsa-miR-373-3p, hsa-miR-3910, hsa-miR-4433a-5p, hsa-miR-4433b-5p, hsa-miR-4436b-3p, hsa-miR-4438, hsa-miR-4475, hsa-miR-4797-5p, hsa-miR-5009-3p, hsa-miR-501-5p, hsa-miR-506-3p, hsa-miR-508-5p, hsa-miR-519a-3p, hsa-miR-519b-3p, hsa-miR-519c-3p, hsa-miR-519d-3p, hsa-miR-520a-3p, hsa-miR-520b-3p, hsa-miR-520c-3p, hsa-miR-520d-3p, hsa-miR-520e-3p, hsa-miR-526b-3p, hsa-miR-6499-3p,
hsa-miR-6504-3p, hsa-miR-6807-5p, hsa-miR-6808-5p, hsa-miR-6834-3p, hsa-miR-6850-3p, hsa-miR-6864-5p, hsa-miR-6888-3p, hsa-miR-6893-5p, hsa-miR-7151-3p, hsa-miR-7515, hsa-miR-7845-5p, hsa-miR-873-5p, hsa-miR-93-5p, hsa-miR-940

microRNA set: C-terminal protein methylation (GO:0006481)
